# positive regulation of eye photoreceptor cell development

Organism: Gallus gallus
Source: Gene Ontology annotations
Aspect: biological process
Evidence codes: IDA direct assay

Any process that activates or increases the frequency, rate or extent of eye photoreceptor development.

Genes annotated directly (1):
- NEUROD1 (neuronal differentiation 1): involved in, IDA PMID:9740021

Identifier: GO:0042479
Synonyms: positive regulation of eye photoreceptor development; up regulation of eye photoreceptor cell development; up-regulation of eye photoreceptor cell development; upregulation of eye photoreceptor cell development
Parent terms: is a positive regulation of cell development; is a regulation of eye photoreceptor cell development; is a positive regulation of photoreceptor cell differentiation
Regulates: positively regulates eye photoreceptor cell development
